galactose metabolic process
Caenorhabditis elegans, Gene Ontology annotations

The chemical reactions and pathways involving galactose, the aldohexose galacto-hexose. D-galactose is widely distributed in combined form in plants, animals and microorganisms as a constituent of oligo- and polysaccharides; it also occurs in galactolipids and as its glucoside in lactose and melibiose.

Identifier: GO:0006012
Synonyms: galactose metabolism
Parent terms: is a hexose metabolic process
Child terms with annotated genes: galactose catabolic process (6)
Aspect: biological process
Evidence codes: IBA biological aspect of ancestor; IEA electronic annotation; IMP mutant phenotype

Genes annotated directly (5):
- C01B4.6 (Aldose 1-epimerase): involved in, IEA
- gale-1 (UDP-glucose 4-epimerase): involved in, IMP PMID:25298520; IEA
- tag-96 (GHMP kinase C-terminal domain-containing protein;Galactokinase): involved in, IEA; IBA
- Y19D10A.16 (Aldose 1-epimerase): involved in, IEA
- ZK1058.3 (putative galactose-1-phosphate uridylyltransferase): involved in, IEA

Further genes annotated to more specific terms (2):
bgal-1 bgal-2
